Urethral Stenosis
Homo sapiens, Harmonizome dataset DisGeNET Gene-Phenotype Associations

Abnormal narrowing of the urethra. (Human Phenotype Ontology, HP_0008661)

Link: https://www.disgenet.org/browser/0/1/0/C0041974
Set type: phenotype
Association: gene-phenotype associations curated from genetic association studies
Measurement: genetic association by data aggregation from genome-wide association and other genetic association studies

Genes (38):
AR, ARSA, BAZ1B, BNC2, CDC45, CLIP2, COL7A1, CTC1, CXCR3, DKC1, ELN, FERMT1, FLNA, GTF2I, GTF2IRD1, ITGA6, ITGB4, LIMK1, MAP3K7, MKKS, MLXIPL, NHP2, NOP10, PARN, PLEC,
POLA1, RFC2, RTEL1, SRCAP, SRF, TBL2, TBX1, TEK, TERT, TINF2, TP63, USB1, WRAP53
